# mitochondrial coenzyme A transmembrane transport

Organism: Candida albicans SC5314
Source: Gene Ontology annotations
Aspect: biological process
Evidence codes: IBA biological aspect of ancestor

The process in which coenzyme A is transported across a mitochondrial membrane, into or out of the mitochondrion.

Genes annotated directly (1):
- LEU5 (coenzyme A transporter): involved in, IBA

Identifier: GO:1990559
Parent terms: is a coenzyme A transmembrane transport
